Neuron Cortex Human
Homo sapiens, Enrichr library CellMarker 2024

Set type: marker genes of a cell type
Resource: http://bio-bigdata.hrbmu.edu.cn/CellMarker/

Genes (9):
- LINGO2 (leucine rich repeat and Ig domain containing 2)
- SST (somatostatin)
- CUX2 (cut like homeobox 2)
- GAD1 (glutamate decarboxylase 1)
- STMN2 (stathmin 2)
- SYN1 (synapsin I)
- MAP2 (microtubule associated protein 2)
- SYT1 (synaptotagmin 1)
- SLC17A7 (solute carrier family 17 member 7)
